# molybdopterin adenylyltransferase activity

Organism: Dictyostelium discoideum
Source: Gene Ontology annotations
Aspect: molecular function
Evidence codes: IEA electronic annotation; ISS sequence or structural similarity

Catalysis of the reaction ATP + molybdopterin = diphosphate + adenylyl-molybdopterin.

Genes annotated directly (1):
- gphn (hypothetical protein): enables, IEA; ISS

Identifier: GO:0061598
Parent terms: is a adenylyltransferase activity
